IFNAR1
Homo sapiens, miEAA, NPInter mature

microRNAs (17):
hsa-miR-1286, hsa-miR-1972, hsa-miR-27a-3p, hsa-miR-27b-3p, hsa-miR-3155a, hsa-miR-3179, hsa-miR-4263, hsa-miR-4275, hsa-miR-484, hsa-miR-499a-3p, hsa-miR-545-3p, hsa-miR-551b-3p, hsa-miR-570-3p, hsa-miR-624-3p, hsa-miR-656-3p, hsa-miR-664a-3p, hsa-miR-944
